# RNA helicase activity

Organism: Aspergillus nidulans FGSC A4
Source: Gene Ontology annotations
Aspect: molecular function
Evidence codes: IBA biological aspect of ancestor; IEA electronic annotation

Unwinding of an RNA helix, driven by ATP hydrolysis.

Genes annotated directly: enables, IEA (11):
- ANIA_00133 (DEAH-box ATP-dependent RNA helicase PRP43)
- ANIA_01363 (putative ATP dependent RNA helicase)
- ANIA_04032 (putative mRNA splicing factor RNA helicase (Prp16))
- ANIA_04723 (ATP-dependent RNA helicase SUV3)
- ANIA_05827 (putative mRNA splicing factor RNA helicase (Cdc28))
- ANIA_05839 (putative ATP dependent RNA helicase)
- ANIA_06085 (putative ATP-dependent RNA helicase (Hrh1))
- ANIA_06585 (ATP-dependent RNA helicase ECM16)
- dbp2
- dhh1 (DExD/H-box ATP-dependent RNA helicase DHH1)
- prp28 (mRNA splicing protein PRP28)

Genes annotated directly: enables, IBA; IEA (27):
ANIA_00637, ANIA_00646, ANIA_00894, ANIA_04412, ANIA_04721, ANIA_05623, ANIA_06007, ANIA_10194, dbp10, dbp3, dbp4, dbp5, dbp7, dbp8, dbp9, ded1, drs1, fal1, has1, mak5, mrh4, prp5, rok1, rrp3, spb4,
sub2, tif1

Further genes annotated to more specific terms (1):
- ANIA_03223 (6-phosphofructo-1-kinase)

Identifier: GO:0003724
Synonyms: ATP-dependent RNA helicase activity
Parent terms: is a helicase activity; is a ATP-dependent activity, acting on RNA; is a catalytic activity, acting on RNA
Child terms with annotated genes: 5'-3' RNA helicase activity (2); 3'-5' RNA helicase activity (1)
